Organism: Homo sapiens
Source: Enrichr library Rummagene signatures
Set type: gene sets mined from supplementary tables of open-access papers
Resource: https://rummagene.com/

Labelled down (609):
STMN3, DNAJB6, TPD52L1, EMB, PHIP, PIBF1, BAZ1A, TEX10, ARHGAP17, ATP13A2, PROS1, TLNRD1, LDB2, PPP1R3C, DCTN4, ARMCX1, RNASE1, DOCK11, MYO6, NDUFAF4, VGF, CLDN12, UNC119, DGUOK, IP6K2,
ZFP36, CTSC, IVNS1ABP, PRKAG2, SYNCRIP, JAG1, FMNL2, TRIB2, MINDY3, EEF2, SLC35F6, CXCL14, GLT1D1, CRAMP1, PLPPR4, ACSL4, FIG4, HEBP2, OXR1, BTBD3, ITPKB, RAB7A, VPS37B, AHCYL2, B4GALT3,
CALD1, BTN2A2, TRIM2, DUSP2, PNRC2, TMEM132A, YRDC, PBDC1, FAM131A, PEX7, KLHL21, SELENOI, EPS8, SGK1, BCAT1, SOX4, ARIH2, CES1, CEP41, BTN2A1, CREBRF, ORC3, GNG11, DCP1A, EIF1B,
HIVEP2, RCAN2, TP53INP1, CD24, BTN2A3P, ZNF136, CITED2, ALAS1, PIP4K2B, COL4A1, HLA-DMA, ARL8B, BPGM, LBH, TMEM263, TPBG, KLHL13, FBLIM1, DCAF12, MAP3K20, CREB5, LARGE1, LMBR1L, HECA, CTSB,
ANKS1A, MAFG, GTF2B, HOXB7, SLC19A2, RXRB, RHOBTB3, GFPT1, DESI1, FZD7, TNFRSF10A, NUFIP2, TGIF2, ALS2, NCBP2L, AREL1, DDR1, CSRNP2, HIGD1A, VTA1, AKAP17A, CHMP5, TNFRSF10C, RRP1B, ZSCAN18,
PDLIM5, UNC119B, TMEM50A, WDCP, WDFY1, GCC1, LRP11, FAM241B, HMGXB3, CDK19, G3BP2, TP53INP2, TNFRSF1B, SH3BGRL2, GMIP, PNISR, VPS18, B4GALT5, CMTM3, MINPP1, TMCC2, CA12, PARM1, PPARG, EHD3,
LTV1, ACVR1, GDF15, SASH1, RNF8, PCSK9, PLEKHB1, GATM, LPL, CDR2, SF3B5, APOA2, GCH1, GBA2, TDRKH, DENND2A, ABR, ETF1, DDA1, ADCY2, OTUD5, NFASC, IGBP1C, WASF3, RTCA,
SNX19, LYRM4, RBM34, FCER1G, CPVL, PRKY, OSTM1, SELENOK, PHF8, DRAM1, GDI1, CDYL, AKR1C3, SOX9, DNAL1, CDK7, AP3B1, SFT2D1, BLOC1S6, PLEKHO2, COX7A2P2, DDX20, ST6GAL1, AKR1C2, IFT27,
NISCH, NT5E, TXNIP, TBCK, ARPC5L, DNAJC12, TRIB1, ZYX, CYTH2, MSANTD3-TMEFF1, FBXO30, SYNJ2BP, IFT20, NR4A1, DPYSL3, PPFIBP2, CSNK2A2, PSD3, RAP1GAP2, CIART, RAB5A, ZCCHC17, YIPF3, RELB, ARMCX3,
WDR26, PRKX, NCOA7, SENP6, RBPMS, BCL9L, TXNRD1, GATAD2A, EIF2S3, LDOC1, HBS1L, SLC39A10, WRNIP1, CRMP1, MED12, RICTOR, SLC18B1, CDKN2A, LGALSL, SOCS6, TNRC18, UBLCP1, MIDEAS, MIDN, NLK,
ATG5, POLR1H, TRIM27, CCNB1IP1, TRMT11, HOMER3, SLC25A29, GRAMD1C, ZNHIT1, RANBP17, PLAT, SRGAP2, VANGL2, PLEKHM1, TIMP3, CDC40, PTBP2, ZNF385B, PHF23, CD109, CCDC43, ATP8B1, CDCA7L, RHBDF1, PLEKHB2,
PWWP3B, TMEFF1, CRABP2, KIF3C, CHURC1, AKAP17BP, FAM117A, BCKDHB, MB21D2, MOAP1, TFPT, SUGCT, FMOD, RGL2, CES1P1, CYTL1, TSPAN6, FAM89B, PARP8, SH3PXD2B, KDM1B, RAP2A, CDC25B, PDGFD, DNMT3A,
MITF, JUNB, ACOT13, IGFBP7, PXN, AMN1, IGF1R, TSPAN33, ABRACL, PAIP2B, NUP153, ANKRD28, TNKS2, MCFD2, SUPT4H1, DKK1, RNF14, PHF6, CHD7, MKKS, APLNR, SECISBP2, GRK3, GNAI1, SESN1,
IER5, MBNL2, BYSL, NRN1, CCNO, PRICKLE2, TSPYL2, FOXC1, PLCG2, SKA1, PITPNA, SLC37A3, MAPK4, MXD1, COX7A2, CDK5R1, CASP5, PEBP1, PACC1, TSC22D3, REC8, OAZ2, TNFRSF10D, COL1A2, DMTF1,
SLC26A2, RASA1, TMTC1, CREB3L1, COL4A2, IGBP1, CRISPLD2, SH3RF3, EHBP1, S100B, PROSER1, HBEGF, SYT11, CDKN1A, SERTAD1, AREG, AFF4, ZNF605, SGPL1, WASF1, BEX1, ANTXR1, STAU1, QSOX1, CLIP2,
IL17RD, SCAF8, DCP2, PFKFB3, ARIH1, CHN2, NECTIN2, DUSP6, ANGEL1, PPM1B, CTNND1, TBPL1, CCN2, BDH2, DIP2B, PARN, IRS2, B3GNT5, GUCY1A1, PLPP3, CMTM4, CDCP1, UBE2D1, DUSP5, STK35,
DOCK6, IER3, HK1, AKR1C4, ATP6V1D, GSN, PIGF, TRAF4, SELENOM, BBLN, ABCC1, SRPK1, EXOC2, CRISPLD1, JUP, SINHCAF, KCNMB4, ECD, KIF21B, LXN, DAPK1, STOM, MYO1D, RDH10, NOL4L,
SLC7A11, TSPYL4, SEC63, MRPS30, YPEL3, SLC6A15, PTP4A1, IFITM2, EPHA2, SPRY1, FHOD3, SH3BGRL, GLRX, LANCL1, SERINC2, NPR3, ETFRF1, ARF1, YES1, MARF1, BCL2, CCNG1, STX3, ATRN, ZFAND3,
GCC2, TMSB15A, CDC42EP1, DNAAF9, SRPX, SHPRH, PALMD, ZNHIT6, IBTK, DAB2, PCDH1, PSMB1, HDAC5, TPCN1, SLC1A5, THEMIS2, SLC7A7, LYPLAL1, TNFRSF10B, ZNF263, PMEPA1, KDM3A, IWS1, SERPINI1, EPB41L5,
RANBP2, TCEAL8, PCGF2, CASP4, HBP1, ARID4B, FAHD2B, MGAT3, ABHD16A, FSCN1, GMEB1, IFITM3, SPAG9, RHOU, CIPC, NUS1, CYP4X1, BTAF1, KRAS, TNFAIP3, DNAL4, SLC35F2, FXR2, ARHGEF3, HSD17B14,
IGF2R, DYNLT1, RWDD1, RAB4A, KIAA1191, LRRFIP1, STAMBP, AP2S1, PNP, ZNF124, BEX4, FAM234B, MEOX1, CPA2, CCDC28A, DHTKD1, THY1, APPL2, STAT3, SLC38A1, OSBPL2, ZCCHC14, ETV4, EIF2S3B, TNPO1,
WDR19, ZHX2, RCBTB1, ZNF670, P4HA2, ATP6V1F, WIPF1, OSBPL8, PPP1R11, GLIPR2, STX6, CYSTM1, KLF9, ZNF629, ZBED4, HIPK2, MTURN, AKR1C1, FAHD2A, CLDND1, TRIB3, MBTD1, DGKA, USO1, KBTBD2,
KDM5B, GLUL, PDE7A, ETNK1, LMO4, ACVR1B, NCBP2, MPC1, GPRC5B, GPM6B, NUP42, FNBP1L, CCND2, WLS, BCAR1, PIM3, HOXC10, RAB32, METTL9, RIN2, MDFI, ECHDC1, ACTA2, LIN28B, SF3B6,
YPEL5, BCL7A, STK4, GABARAP, IFITM1, POGZ, RNF114, PREP, ZBTB18, CARMIL1, BEX2, MYO1E, ZNHIT3, FRAS1, ERCC5, AMD1, ZFTA, OCIAD2, FGD6, PELO, SLC7A8, SENP5, HOXB5, RC3H2, SUPV3L1,
INPP5K, HMOX1, DDAH2, AGPAT4, BIVM, MEX3A, YAP1, SELENBP1, MIMS2

Gene set: PMC9044796-13048 2022 986 MOESM1 ESM.xlsx-down GSE73935 2-logFC
Study: PMC9044796, GSE73935
